negative regulation of TOR signaling
Homo sapiens, Gene Ontology annotations

Any process that stops, prevents, or reduces the frequency, rate or extent of TOR signaling.

Identifier: GO:0032007
Synonyms: down regulation of TOR signaling pathway; down-regulation of TOR signaling pathway; downregulation of TOR signaling pathway; negative regulation of target of rapamycin signaling pathway; negative regulation of target of rapamycin signalling pathway; negative regulation of TOR signaling pathway
Parent terms: is a regulation of TOR signaling; is a negative regulation of intracellular signal transduction
Regulates: negatively regulates TOR signaling
Child terms with annotated genes: negative regulation of TORC2 signaling (3); negative regulation of TORC1 signaling (56)
Aspect: biological process
Evidence codes: IBA biological aspect of ancestor; IDA direct assay; IEA electronic annotation; IGI genetic interaction; IMP mutant phenotype; ISS sequence or structural similarity; NAS non-traceable author statement

Genes annotated directly (31):
- SH3BP4 (SH3 domain binding protein 4): involved in, IMP PMID:22575674; IBA
- ENDOG (endonuclease G): involved in, IMP PMID:33473107; IEA
- DEPTOR (DEP domain containing MTOR interacting protein): involved in, IMP PMID:19446321; IEA
- TSC1 (TSC complex subunit 1): involved in, IMP PMID:17308101; IDA PMID:22795129; IMP PMID:28215400; ISS (occurs in hippocampal neuron); 1 more
- MAPKAPK5 (MAPK activated protein kinase 5): involved in, ISS; IBA; IEA
- TMEM127 (transmembrane protein 127): involved in, IMP PMID:20154675; IEA
- GSK3B (glycogen synthase kinase 3 beta): involved in, IBA; IEA
- TSC2 (TSC complex subunit 2): involved in, IDA PMID:22795129; IGI with UniProtKB:Q61037 (part of anoikis) PMID:23778976; IEA
- PREX2 (phosphatidylinositol-3,4,5-trisphosphate dependent Rac exchange factor 2): involved in, IBA
- PREX1 (phosphatidylinositol-3,4,5-trisphosphate dependent Rac exchange factor 1): involved in, IBA
- TIPE1 (TNF alpha induced protein 8 like 1): involved in, ISS; IBA; IEA
- UBR2 (ubiquitin protein ligase E3 component n-recognin 2): involved in, IMP PMID:20298436; IEA
- FNIP1 (folliculin interacting protein 1): involved in, NAS PMID:17028174; ISS
- UBR1 (ubiquitin protein ligase E3 component n-recognin 1): involved in, IMP PMID:20298436; IEA
- SIRT1 (sirtuin 1): involved in, IMP PMID:20169165; IEA
- FNIP2 (folliculin interacting protein 2): involved in, NAS PMID:31672913
- PRKAA2 (protein kinase AMP-activated catalytic subunit alpha 2): involved in, ISS; IEA
- EPM2A (EPM2A glucan phosphatase, laforin): acts upstream of or within, IMP PMID:20453062
- CRYBA1 (crystallin beta A1): involved in, IEA
- PDCD6 (programmed cell death 6): involved in, IDA PMID:21893193
- PRKAA1 (protein kinase AMP-activated catalytic subunit alpha 1): involved in, ISS; IEA
- TBC1D7 (TBC1 domain family member 7): involved in, IDA PMID:22795129; IMP PMID:22795129; IBA; IEA
- MINAR1 (membrane integral NOTCH2 associated receptor 1): involved in, IMP PMID:30080879; IBA; IEA
- RPS6KA1 (ribosomal protein S6 kinase A1): involved in, IMP PMID:35772404
- DDIT4 (DNA damage inducible transcript 4): involved in, IMP PMID:20166753; IBA; IEA
- MIRLET7F1 (microRNA let-7f-1): involved in, IDA PMID:21962509
- NPRL3 (NPR3 like, GATOR1 complex subunit): involved in, IEA
- FLCN (folliculin): involved in, NAS PMID:17028174; NAS PMID:31672913; ISS
- AKT1S1 (AKT1 substrate 1): involved in, IDA PMID:17386266; IEA
- BMAL1 (basic helix-loop-helix ARNT like 1): involved in, ISS
- GSK3A (glycogen synthase kinase 3 alpha): involved in, ISS; IBA; IEA

Complexes and other annotated entities (3):
- FLCN-FNIP GTPase-activating complex, FNIP1 variant: involved in, NAS PMID:17028174
- FLCN-FNIP GTPase-activating complex, FNIP2 variant: involved in, NAS PMID:31672913
- TSC1-TSC2 complex: involved in, IDA PMID:22795129

Further genes annotated to more specific terms (48):
ATM ATXN3 ATXN3L AXIN1 CASTOR1 CASTOR2 CASTOR3P DEPDC5 GABARAP ITFG2 KICS2 KPTN MAPK3 MIOS NLK NPC1 NPRL2 OTUD7B PELI1 PRKACA PRKACB PSENEN RNF152 RNF167 RPS6KB1
SAR1A SAR1B SEC13 SEH1L SESN1 SESN2 SESN3 SPAAR STING1 STK11 SZT2 TBK1 TULP3 UBE2D1 UBE2N UBE2W UBE3A USP7 VHL WDR24 WDR59 YWHAG YWHAZ
